Gene set: GOBP_PURINE_CONTAINING_COMPOUND_BIOSYNTHETIC_PROCESS
Species: Homo sapiens
Database: MSigDB 2026.2.Hs, GO biological process
Description: purine-containing compound biosynthetic process
Exact source: GO:0072522

Members (263):
ACACA, ACACB, ACAT1, ACLY, ACMSD, ACOT7, ACSBG1, ACSBG2, ACSF3, ACSL1, ACSL3, ACSL4, ACSL5, ACSL6, ACSS1, ACSS2, ADA, ADA2, ADCY1, ADCY10, ADCY2, ADCY3, ADCY4, ADCY5, ADCY6,
ADCY7, ADCY8, ADCY9, ADCYAP1R1, ADK, ADSL, ADSS1, ADSS2, AFMID, AK1, AK2, AK3, AK4, AK5, ALDOA, AMPD1, AMPD2, AMPD3, ANTKMT, APRT, ASPDH, ATIC, ATP5F1A, ATP5F1B, ATP5F1C,
ATP5F1D, ATP5F1E, ATP5F1EP2, ATP5IF1, ATP5MC1, ATP5MC2, ATP5MC3, ATP5ME, ATP5MF, ATP5MG, ATP5MGL, ATP5MJ, ATP5MK, ATP5PB, ATP5PD, ATP5PF, ATP5PO, ATP6V0C, ATPSCKMT, BCKDK, CARTPT, CBR4, COASY, COX11, DCAKD,
DCK, DGUOK, DIP2A, DLAT, DLD, DLST, DNAJC30, EDNRB, ELOVL1, ELOVL2, ELOVL3, ELOVL4, ELOVL5, ELOVL6, ELOVL7, ENO1, FASN, GART, GCDH, GMPS, GUCA1A, GUCA1ANB-GUCA1A, GUCY1A1, GUCY1A2, GUCY1B1,
GUCY2C, GUCY2D, GUCY2F, GUK1, HAAO, HACD1, HACD2, HNF1A, HPRT1, HSD17B12, HTD2, IDH2, IDO1, IDO2, IL4, IMPDH1, IMPDH2, KMO, KYNU, LDHC, MAP2K1, MAPDA, MCEE, MIMS2, MIR675,
MLYCD, MMUT, MT-ATP6, MT-ATP8, MT-ND1, MT-ND2, MT-ND3, MT-ND4, MT-ND4L, MT-ND5, MT-ND6, MTHFD1, NADK, NADSYN1, NAMPT, NAPRT, NDUFA1, NDUFA10, NDUFA11, NDUFA12, NDUFA13, NDUFA2, NDUFA3, NDUFA5, NDUFA6,
NDUFA7, NDUFA8, NDUFA9, NDUFAB1, NDUFB1, NDUFB10, NDUFB11, NDUFB2, NDUFB3, NDUFB4, NDUFB5, NDUFB6, NDUFB7, NDUFB8, NDUFB9, NDUFC1, NDUFC2, NDUFS1, NDUFS2, NDUFS3, NDUFS4, NDUFS5, NDUFS6, NDUFS7, NDUFS8,
NDUFV1, NDUFV2, NDUFV3, NME1, NME2, NME3, NME4, NME5, NME6, NME7, NME9, NMNAT1, NMNAT2, NMNAT3, NMRK1, NMRK2, NPPA, NPPB, NPPC, NPR1, NPR2, NTSR1, NUDT2, OGDH, PAICS,
PANK1, PANK2, PANK3, PANK4, PAPSS1, PAPSS2, PARP1, PCCA, PDHA1, PDHA2, PDHB, PDHX, PDK1, PDK2, PDK3, PDK4, PDP1, PDPR, PFAS, PGK1, PGM2, PID1, PINK1, PNP, PPARA,
PPAT, PPCDC, PPCS, PPT1, PPT2, PRKAG2, PRKN, PRPS1, PRPS1L1, PRPS2, PRPSAP1, PRPSAP2, PRTFDC1, QNG1, QPRT, RD3, SDHA, SDHB, SDHC, SDHD, SHMT1, SIRT4, SLC22A13, SLC25A13, SLC27A2,
SLC4A7, SPHK2, STAT3, STOML2, TAFAZZIN, TECR, TGFB1, TK2, TMSB4X, TPK1, TREM2, VCP, VPS9D1
